Microlissencephaly
Homo sapiens, Harmonizome dataset DisGeNET Gene-Disease Associations

Link: https://www.disgenet.org/browser/0/1/0/C1956147
Set type: disease
Association: gene-disease associations curated from genetic association studies
Measurement: genetic association by data aggregation from genome-wide association and other genetic association studies

Genes (38):
- ACTG1 (actin gamma 1)
- ADGRL2 (adhesion G protein-coupled receptor L2)
- BUB1B (BUB1 mitotic checkpoint serine/threonine kinase B)
- CASK (calcium/calmodulin dependent serine protein kinase)
- CEP63 (centrosomal protein 63)
- CIT (citron rho-interacting serine/threonine kinase)
- DNM1L (dynamin 1L)
- DNMT3A (DNA methyltransferase 3 alpha)
- DONSON (DNA replication fork stabilization factor DONSON)
- DYNC1H1 (dynein cytoplasmic 1 heavy chain 1)
- ERCC6 (ERCC excision repair 6, chromatin remodeling factor)
- FOXG1 (forkhead box G1)
- H4C3 (H4 clustered histone 3)
- KATNB1 (katanin regulatory subunit B1)
- KIF2A (kinesin family member 2A)
- KIF5C (kinesin family member 5C)
- KIFBP (kinesin family binding protein)
- MFSD2A (MFSD2 lysolipid transporter A, lysophospholipid)
- NDE1 (nudE neurodevelopment protein 1)
- ORC1 (origin recognition complex subunit 1)
- P4HB (prolyl 4-hydroxylase subunit beta)
- PLK4 (polo like kinase 4)
- PNKP (polynucleotide kinase 3'-phosphatase)
- PQBP1 (polyglutamine binding protein 1)
- SIN3A (SIN3 transcription regulator family member A)
- SLC2A1 (solute carrier family 2 member 1)
- STAMBP (STAM binding protein)
- TBCD (tubulin folding cofactor D)
- TCF4 (transcription factor 4)
- TRAIP (TRAF interacting protein)
- TSEN2 (tRNA splicing endonuclease subunit 2)
- TSEN34 (tRNA splicing endonuclease subunit 34)
- TSEN54 (tRNA splicing endonuclease subunit 54)
- TUBA1A (tubulin alpha 1a)
- TUBB2B (tubulin beta 2B class IIb)
- TUBG1 (tubulin gamma 1)
- WDR62 (WD repeat domain 62)
- ZC4H2 (zinc finger C4H2-type containing)
